Organism: Caenorhabditis elegans
Source: Gene Ontology annotations
Aspect: biological process
Evidence codes: IBA biological aspect of ancestor; IMP mutant phenotype

Genes annotated directly (3):
- cwn-2 (Protein Wnt-2): involved in, IMP PMID:19855022
- kri-1 (FERM domain-containing protein): involved in, IBA
- pry-1 (Axin-like protein pry-1): involved in, IMP PMID:9834184

Further genes annotated to more specific terms (47):
apc-1, apx-1, cdk-1, csr-1, cul-2, cyb-2.1, cyb-2.2, drh-3, ego-1, ekl-1, elc-1, elli-1, emb-27, emb-30, fzy-1, lin-18, lit-1, mat-1, mat-3, math-33, mbk-2, meg-1, meg-2, meg-3, meg-4,
nmy-2, nop-1, npp-10, pam-1, par-1, par-3, par-5, par-6, pgl-1, pod-2, pptr-1, pptr-2, rbx-1, sep-1, sir-2.4, src-1, T05H10.1, tag-250, ubq-2, usp-46, wrm-1, zyg-11

GO term: anterior/posterior axis specification
The establishment, maintenance and elaboration of the anterior/posterior axis. The anterior-posterior axis is defined by a line that runs from the head or mouth of an organism to the tail or opposite end of the organism.
Identifier: GO:0009948
Parent terms: is a axis specification; part of anterior/posterior pattern specification
Child terms with annotated genes: oocyte anterior/posterior axis specification (16); anterior/posterior axis specification, embryo (31); polarity specification of anterior/posterior axis (17)
